Organism: Xenopus laevis
Source: Gene Ontology annotations
Aspect: biological process
Evidence codes: IEA electronic annotation

Genes annotated directly: acts upstream of or within, IEA (4):
amdhd2.L, npl.L, npl.S, renbp.L

GO term: N-acetylneuraminate catabolic process
The chemical reactions and pathways resulting in the breakdown of N-acetylneuraminate, the anion of 5-(acetylamino)-3,5-dideoxy-D-glycero-D-galacto-non-3-ulosonic acid.
Identifier: GO:0019262
Synonyms: N-acetylneuraminate breakdown; N-acetylneuraminate catabolism; N-acetylneuraminate degradation
Parent terms: is a N-acetylneuraminate metabolic process; is a amino sugar catabolic process; is a carboxylic acid catabolic process
